Organism: Homo sapiens
Source: Harmonizome dataset Pathway Commons Protein-Protein Interactions
Set type: interacting protein
Association: protein-protein associations from low-throughput or high-throughput protein-protein interaction data
Measurement: association by data aggregation

Genes (90):
- AHDC1 (AT-hook DNA binding motif containing 1)
- ALYREF (Aly/REF export factor)
- BMI1 (BMI1 proto-oncogene, polycomb ring finger)
- BPTF (bromodomain PHD finger transcription factor)
- BRWD1 (bromodomain and WD repeat domain containing 1)
- CBX2 (chromobox 2)
- CBX4 (chromobox 4)
- CBX8 (chromobox 8)
- CCDC158 (coiled-coil domain containing 158)
- CEP135 (centrosomal protein 135)
- CEP350 (centrosomal protein 350)
- CHAF1A (chromatin assembly factor 1 subunit A)
- CHAF1B (chromatin assembly factor 1 subunit B)
- DACT1 (dishevelled binding antagonist of beta catenin 1)
- DCAF12L2 (DDB1 and CUL4 associated factor 12 like 2)
- DFFB (DNA fragmentation factor subunit beta)
- DNMT1 (DNA methyltransferase 1)
- ELAVL1 (ELAV like RNA binding protein 1)
- ELP4 (elongator acetyltransferase complex subunit 4)
- ERCC6 (ERCC excision repair 6, chromatin remodeling factor)
- ERCC6L2 (ERCC excision repair 6 like 2)
- ESF1 (ESF1 nucleolar pre-rRNA processing protein)
- FOXK2 (forkhead box K2)
- GNL3 (G protein nucleolar 3)
- H1-1 (H1.1 linker histone, cluster member)
- H1-10 (H1.10 linker histone)
- H1-2 (H1.2 linker histone, cluster member)
- H1-4 (H1.4 linker histone, cluster member)
- H1-5 (H1.5 linker histone, cluster member)
- H2AC4 (H2A clustered histone 4)
- H2BC21 (H2B clustered histone 21)
- H2BC3 (H2B clustered histone 3)
- H3-3A (H3.3 histone A)
- H3-4 (H3.4 histone, cluster member)
- H3C15 (H3 clustered histone 15)
- H3C2 (H3 clustered histone 2)
- H4C6 (H4 clustered histone 6)
- HECTD1 (HECT domain E3 ubiquitin protein ligase 1)
- HOXC9 (homeobox C9)
- IGF2BP1 (insulin like growth factor 2 mRNA binding protein 1)
- IGF2BP2 (insulin like growth factor 2 mRNA binding protein 2)
- IGF2BP3 (insulin like growth factor 2 mRNA binding protein 3)
- ILF2 (interleukin enhancer binding factor 2)
- ILF3 (interleukin enhancer binding factor 3)
- KHDRBS1 (KH RNA binding domain containing, signal transduction associated 1)
- KIF20B (kinesin family member 20B)
- KNL1 (kinetochore scaffold 1)
- KRI1 (KRI1 homolog)
- LAS1L (LAS1 like ribosome biogenesis factor)
- LTV1 (LTV1 ribosome biogenesis factor)
- LYN (LYN proto-oncogene, Src family tyrosine kinase)
- MAPK11 (mitogen-activated protein kinase 11)
- MAPK14 (mitogen-activated protein kinase 14)
- MAPKAPK3 (MAPK activated protein kinase 3)
- MOV10 (Mov10 RNA helicase)
- NCOR2 (nuclear receptor corepressor 2)
- NOA1 (nitric oxide associated 1)
- NUCLEOLIN (nucleolin multifunctional protein)
- NUMA1 (nuclear mitotic apparatus protein 1)
- PABPC1 (poly(A) binding protein cytoplasmic 1)
- PAIP1 (poly(A) binding protein interacting protein 1)
- PCGF1 (polycomb group ring finger 1)
- PCGF2 (polycomb group ring finger 2)
- PCGF3 (polycomb group ring finger 3)
- PCGF5 (polycomb group ring finger 5)
- PCGF6 (polycomb group ring finger 6)
- PHC1 (polyhomeotic homolog 1)
- PHC2 (polyhomeotic homolog 2)
- PHC3 (polyhomeotic homolog 3)
- PPP1R3A (protein phosphatase 1 regulatory subunit 3A)
- RAD17 (RAD17 checkpoint clamp loader component)
- RING1 (ring finger protein 1)
- RNF2 (ring finger protein 2)
- RNF213 (ring finger protein 213)
- RTL9 (retrotransposon Gag like 9)
- RYBP (RING1 and YY1 binding protein)
- SCML2 (Scm polycomb group protein like 2)
- SSB (small RNA binding exonuclease protection factor La)
- TOPAZ1 (testis and ovary specific TOPAZ 1)
- UBC (ubiquitin C)
- UBE2O (ubiquitin conjugating enzyme E2 O)
- ULK2 (unc-51 like autophagy activating kinase 2)
- USP11 (ubiquitin specific peptidase 11)
- USP7 (ubiquitin specific peptidase 7)
- YAF2 (YY1 associated factor 2)
- YBX1 (Y-box binding protein 1)
- ZKSCAN7 (zinc finger with KRAB and SCAN domains 7)
- ZMYM4 (zinc finger MYM-type containing 4)
- ZNF33A (zinc finger protein 33A)
- ZNF33B (zinc finger protein 33B)

Set: CBX6
chromobox homolog 6.  (NCBI Entrez Gene Database, 23466)
Link: http://www.ncbi.nlm.nih.gov/gene/23466
